# N-acetylgalactosamine 4-sulfate 6-O-sulfotransferase activity

Organism: Macaca mulatta
Source: Gene Ontology annotations
Aspect: molecular function
Evidence codes: IBA biological aspect of ancestor; IEA electronic annotation

Catalysis of the reactions: n 3'-phosphoadenylyl sulfate + chondroitin 4'-sulfate = n adenosine 3',5'-bisphosphate + chondroitin 4',6'-bissulfate + n H+, and n 3'-phosphoadenylyl sulfate + dermatan 4'-sulfate = n adenosine 3',5'-bisphosphate + dermatan 4',6'-bissulfate + n H+.

Genes annotated directly (2):
- CHST15 (carbohydrate sulfotransferase 15): enables, IBA; IEA
- CHST11 (carbohydrate sulfotransferase 11): enables, IEA

Identifier: GO:0050659
Parent terms: is a sulfotransferase activity
